Organism: Homo sapiens
Source: ChEA3 tissue library, lymphatic
Content: genes co-expressed with the factor in samples of this tissue

Co-expressed genes (300):
SIX1, S100A14, PLEK2, PERP, NTF4, CST4, SFN, PGLYRP4, CST2, HMGA1, KRT5, SBSN, KRT15, A2ML1, KRT17, KRT19, DEFB4A, SERPINB5, CTSV, AIRE, IFNE, DMRT2, KRT12, KRT31, AADACL2,
PRL, DSC3, KLF5, MCIDAS, COL17A1, BCL2L1, MEIOB, IFNWP19, CTD-2105E13.6, NAT14, SLC27A6, KRT16, CSH1, KRT79, KRT6A, COL27A1, LAMA5, TRIM29, CNOT12, KRT9, CSN2, KRT14, IGFL1, KRT1, KRT38,
CLDN1, BNC1, IVL, GAST, COL11A2, LGALS7, CALML5, HOXA11, DDR1, CGB7, GPR156, RTN4, S100A7, KRTDAP, CCN2, TMEM158, IFIT3, POPDC3, FKBP1A, KRT2, RHPN1, SERPINE1, QSOX1, SERPINB4, ZNF750,
SERPINB13, UCHL1, FOXG1, CARD18, MT4, SLC29A1, SPRR2G, DSG3, KRT10, LMNB2, SPRR1B, LYPD3, KLRG2, DLX3, ECE1, GJB5, FTH1, SPINK6, MUC15, SH3RF2, MPPED1, NHSL3, SCML1, ENPP3, HAPLN1,
C20orf141, NPTX1, PAX1, GPC1, PTPRF, SLC9A1, DIPK1C, HRH1, RP11-989E6.13, SH2D5, SERTAD4, LRRC38, HOXA2, GKN1, NRSN2, SCGB2A2, TGM1, CLIC4, TRAM2, KRT6C, NAV2, CCDC70, C19orf33, XXBAC-BPG32J3.22, MTND6P3,
TAF7L, CYP2S1, SLC6A1, TLCD3A, GAL, SIX4, GBX2, DIRAS3, CTD-3162L10.5, RP11-79P5.3, SPOCD1, EN2, H1-0, FGFR2, SLC18A2, JPH1, WFDC5, HMGA2, MAP7D2, TFPI2, LAMB3, TPD52L2, SHROOM2, IGFL1P1, CD109,
RP11-1085N6.1, BPIFA1, WLS, TFG, SCEL, CCK, SLC66A1LP, ANXA2P1, GMNC, EPHB2, TP63, AJUBA, AC004231.7, PI3, PDLIM4, NIBAN2, NEFH, IFIT1, DSG1, HOXB9, RP11-270L13.1, SPATS2L, RAC1, KRT33B, KLHDC7B,
GPR87, PLAT, KRT8P49, ENG, SPINK5, VIM, C11orf16, MARCHF4, SOWAHA, RPS3AP40, MYOF, NT5E, LACRT, CIMIP1, PDYN, PLA2G3, TBATA, CDR2L, SPRR2D, GIPC1, LIPK, APLN, RAPGEFL1, C14orf39, ABCD3,
PPME1, AC234582.2, ATP2C1, KRT34, MARVELD1, KISS1, INTS1, AGRN, TACSTD2, KRT77, TAX1BP3, PLCB3, KPTN, GPX8, CDH3, S100A2, CCNO, LIMA1, STOX1, CCDC8, NES, GJB3, PVR, MATN3, FOXO6,
ZNF185, ARF3, RAB38, DAP, ISG15, PITRM1, PFN2, RP11-443P15.2, HELZ2, ITGA3, ASCL1, CAPN2, CTC-550B14.1, CYP4F60P, SPRR4, FTH1P23, TSC22D1, HDGF, AC009299.5, ALCAM, PRKCG, SERPINB12, KRT4, PNMA2, PGF,
SCGB1A1, MMP1, NKAPL, EPS8L1, POPDC1, STMN3, E2F7, RP1-290F12.3, GNA11, GRIN2D, S100A11, PCDH1, CBARP, MCAM, RP11-564P9.1, ADGRG1, AGPAT1, LYPD2, PSMD4P1, SERPINB3, HNRNPAB, RCN3, TNFSF18, USP18, KRT80,
CLIC6, LRRIQ1, DUSP5P1, STC2, SLPI, COL13A1, HS3ST6, PLXNA2, PAK4, ADORA2B, FOXN1, SH3RF3, GPRC5A, LCE2A, ZNF496, STRA6, SMARCA4, CCBE1, MALL, NHLRC1, DAGLA, SPRR1A, ALX1, TSPAN1, ITGB5

Transcription factor: SIX2 (SIX homeobox 2)
